Gene class: Elevated expression in Neuronal cells (cell type group) (part 1 of 4)
Species: Homo sapiens
Database: Human Protein Atlas

Genes (2443):
- DNAJA3: (cell type enhanced, 27.9 nCPM)
- ENSG00000280778: (cell type enhanced, 2.1 nCPM)
- EEF2K: (cell type enhanced, 50.5 nCPM)
- NALCN: (cell type enhanced, 382.8 nCPM)
- F2RL2: (cell type enhanced, 16.8 nCPM)
- LIPG: (cell type enhanced, 161.5 nCPM)
- DENND2A: (cell type enhanced, 575.0 nCPM)
- RHO (rhodopsin): (cell type enriched, 2478.4 nCPM)
- CNTN5: (cell type enhanced, 1173.1 nCPM)
- ATAT1: (cell type enhanced, 17.8 nCPM)
- LRRC38: (group enriched, 34.3 nCPM)
- DIXDC1: (cell type enhanced, 253.0 nCPM)
- SNAP25: (cell type enhanced, 1191.9 nCPM)
- DCDC1: (group enriched, 861.4 nCPM)
- ABCC8: (cell type enhanced, 75.3 nCPM)
- FSD1: (cell type enhanced, 33.1 nCPM)
- NRCAM: (group enriched, 743.2 nCPM)
- DMRTC1: (cell type enhanced, 2.1 nCPM)
- RABGEF1: (group enriched, 228.1 nCPM)
- CLCN4: (cell type enhanced, 151.1 nCPM)
- ENSG00000283765: (group enriched, 3.9 nCPM)
- CACNA1F: (cell type enriched, 217.1 nCPM)
- PTCHD1: (cell type enhanced, 64.4 nCPM)
- SEMA4F: (cell type enhanced, 25.1 nCPM)
- MED20: (group enriched, 3.8 nCPM)
- TACR1: (group enriched, 271.4 nCPM)
- GALR3: (cell type enhanced, 1.9 nCPM)
- BRINP2: (cell type enhanced, 112.7 nCPM)
- RSKR: (cell type enhanced, 20.6 nCPM)
- MBTPS1: (cell type enhanced, 389.0 nCPM)
- MRPL45: (cell type enhanced, 16.9 nCPM)
- TMEM169: (cell type enhanced, 33.1 nCPM)
- SYT6: (cell type enhanced, 80.5 nCPM)
- PM20D1: (cell type enhanced, 50.2 nCPM)
- BLOC1S6: (cell type enhanced, 49.4 nCPM)
- RGS21: (cell type enhanced, 7.7 nCPM)
- RASL10A: (cell type enhanced, 31.0 nCPM)
- MYL4 (myosin light chain 4): (group enriched, 262.9 nCPM)
- SAMD7 (sterile alpha motif domain containing 7): (cell type enriched, 217.9 nCPM)
- PILRB: (group enriched, 54.1 nCPM)
- MDGA1: (cell type enhanced, 66.1 nCPM)
- C1GALT1C1: (group enriched, 13.0 nCPM)
- GPR137B: (cell type enhanced, 394.4 nCPM)
- NME2: (cell type enhanced, 50.2 nCPM)
- GPR153: (cell type enhanced, 58.1 nCPM)
- MYO9A: (cell type enhanced, 1298.4 nCPM)
- STRADA (STE20 related adaptor alpha): (cell type enhanced, 59.6 nCPM)
- ZFP69B (ZFP69 zinc finger protein B): (cell type enhanced, 12.5 nCPM)
- MARCHF9: (cell type enhanced, 87.5 nCPM)
- KREMEN2: (group enriched, 33.0 nCPM)
- NPSR1: (cell type enhanced, 31.7 nCPM)
- B3GAT1: (cell type enhanced, 52.6 nCPM)
- MCUR1: (cell type enhanced, 517.3 nCPM)
- RIIAD1: (cell type enhanced, 80.7 nCPM)
- AS3MT: (group enriched, 14.0 nCPM)
- GLRA1: (cell type enhanced, 81.9 nCPM)
- ASIC2: (group enriched, 282.9 nCPM)
- HTR4: (cell type enhanced, 187.7 nCPM)
- PTPRD: (group enriched, 3295.3 nCPM)
- PDE3A: (cell type enhanced, 1166.0 nCPM)
- NKPD1: (cell type enhanced, 7.7 nCPM)
- RGS7: (cell type enhanced, 1718.9 nCPM)
- NLGN2: (group enriched, 36.6 nCPM)
- SCN9A: (cell type enhanced, 285.9 nCPM)
- TFAP2D: (group enriched, 15.5 nCPM)
- LONRF1: (cell type enhanced, 60.6 nCPM)
- BEGAIN: (cell type enriched, 318.5 nCPM)
- RAB4B: (group enriched, 19.6 nCPM)
- CTNND2 (catenin delta 2): (cell type enhanced, 1243.8 nCPM)
- LY6G5B: (group enriched, 6.5 nCPM)
- WSCD2: (group enriched, 104.5 nCPM)
- TBX2: (cell type enhanced, 151.5 nCPM)
- FAM124A: (cell type enhanced, 118.1 nCPM)
- C1orf232: (group enriched, 3.9 nCPM)
- ZNF229: (group enriched, 12.2 nCPM)
- GABRA5: (cell type enriched, 381.5 nCPM)
- GET1 (guided entry of tail-anchored proteins factor 1): (cell type enhanced, 63.2 nCPM)
- PPM1B: (cell type enhanced, 119.2 nCPM)
- ELAVL3 (ELAV like RNA binding protein 3): (group enriched, 141.5 nCPM)
- FAM171B: (cell type enhanced, 329.0 nCPM)
- KCNA2: (cell type enhanced, 33.4 nCPM)
- CRMP1: (cell type enhanced, 268.5 nCPM)
- PRDM8 (PR/SET domain 8): (cell type enriched, 285.4 nCPM)
- GPLD1: (cell type enhanced, 105.6 nCPM)
- SLC5A8: (cell type enhanced, 22.8 nCPM)
- BBS7: (cell type enhanced, 219.5 nCPM)
- CCDC60: (cell type enhanced, 178.0 nCPM)
- ECT2: (cell type enhanced, 134.6 nCPM)
- GDAP1: (cell type enhanced, 448.0 nCPM)
- GABRR2 (gamma-aminobutyric acid type A receptor subunit rho2): (cell type enriched, 799.3 nCPM)
- EYS: (cell type enriched, 6630.6 nCPM)
- RXRG: (cell type enhanced, 134.6 nCPM)
- KSR2: (cell type enhanced, 425.9 nCPM)
- CPLX2 (complexin 2): (cell type enhanced, 126.0 nCPM)
- JAKMIP3 (Janus kinase and microtubule interacting protein 3): (cell type enhanced, 49.2 nCPM)
- CDK5R2: (group enriched, 50.1 nCPM)
- INSRR: (cell type enhanced, 35.2 nCPM)
- NYX: (cell type enriched, 31.9 nCPM)
- CHRNA2: (group enriched, 52.8 nCPM)
- TSPAN9: (cell type enhanced, 391.2 nCPM)
- GRP: (cell type enhanced, 6.8 nCPM)
- CABP1: (cell type enriched, 522.9 nCPM)
- MIEF2: (cell type enhanced, 8.6 nCPM)
- FBXO16 (F-box protein 16): (cell type enhanced, 193.7 nCPM)
- ABCC12: (cell type enhanced, 3.6 nCPM)
- INTS3: (group enriched, 41.6 nCPM)
- ANKS1B: (cell type enhanced, 2616.6 nCPM)
- UNC80: (group enriched, 467.5 nCPM)
- EPHA8: (cell type enhanced, 12.0 nCPM)
- GNB3: (cell type enriched, 877.7 nCPM)
- SYT16: (cell type enhanced, 293.0 nCPM)
- CPEB1: (cell type enhanced, 39.5 nCPM)
- APC2: (group enriched, 94.8 nCPM)
- ZNF804A: (cell type enhanced, 495.3 nCPM)
- TMEM114 (transmembrane protein 114): (cell type enhanced, 4.6 nCPM)
- LGI2: (cell type enhanced, 17.7 nCPM)
- PDC (phosducin): (cell type enriched, 903.8 nCPM)
- SLC7A14: (cell type enhanced, 102.0 nCPM)
- KCNIP1: (cell type enhanced, 456.8 nCPM)
- PCDH15: (cell type enhanced, 2705.9 nCPM)
- SCN3B: (cell type enhanced, 146.3 nCPM)
- PEX26: (group enriched, 21.2 nCPM)
- NGB: (cell type enhanced, 37.9 nCPM)
- DNER: (cell type enhanced, 371.3 nCPM)
- ATF6B (activating transcription factor 6 beta): (cell type enhanced, 31.2 nCPM)
- VWCE: (cell type enhanced, 47.6 nCPM)
- MANSC1: (cell type enhanced, 18.4 nCPM)
- ZIC3 (Zic family zinc finger 3): (group enriched, 6.6 nCPM)
- TMIE: (cell type enhanced, 6.7 nCPM)
- BTBD7: (group enriched, 115.0 nCPM)
- BTNL2: (cell type enhanced, 1.1 nCPM)
- CCPG1: (cell type enhanced, 260.9 nCPM)
- SCGN: (cell type enriched, 49.5 nCPM)
- FAM169A: (cell type enhanced, 731.6 nCPM)
- TMEM132B: (group enriched, 428.7 nCPM)
- NRL: (group enriched, 4.7 nCPM)
- IGLON5: (cell type enriched, 90.2 nCPM)
- REEP2: (cell type enhanced, 97.3 nCPM)
- OR1L8: (cell type enhanced, 6.3 nCPM)
- RNF175: (cell type enhanced, 111.7 nCPM)
- CHURC1-FNTB: (cell type enhanced, 69.5 nCPM)
- CNGA3: (cell type enhanced, 43.5 nCPM)
- MAP1LC3B2: (cell type enhanced, 60.1 nCPM)
- ATF7: (group enriched, 83.7 nCPM)
- KIAA0319: (cell type enhanced, 157.5 nCPM)
- TRPM2: (cell type enhanced, 108.2 nCPM)
- NPPC: (cell type enhanced, 39.8 nCPM)
- TMEFF1: (group enriched, 105.6 nCPM)
- SMN2: (cell type enhanced, 10.5 nCPM)
- NOVA2: (group enriched, 80.4 nCPM)
- NSG1: (cell type enhanced, 343.5 nCPM)
- PANO1: (cell type enhanced, 8.0 nCPM)
- TUBB2B: (cell type enhanced, 222.4 nCPM)
- SPOUT1: (cell type enhanced, 9.4 nCPM)
- POC5: (cell type enhanced, 100.3 nCPM)
- AKAIN1: (group enriched, 28.5 nCPM)
- GP1BB: (group enriched, 59.1 nCPM)
- GPR88: (group enriched, 49.1 nCPM)
- HTR6 (5-hydroxytryptamine receptor 6): (cell type enhanced, 5.3 nCPM)
- PYCR3: (group enriched, 5.2 nCPM)
- GAD2: (group enriched, 384.9 nCPM)
- MGARP: (cell type enhanced, 100.2 nCPM)
- KRT28: (group enriched, 3.9 nCPM)
- CRB2 (crumbs cell polarity complex component 2): (cell type enhanced, 94.8 nCPM)
- NEUROD2: (group enriched, 38.2 nCPM)
- TMEM200A: (cell type enhanced, 68.8 nCPM)
- COL4A3: (cell type enhanced, 1074.4 nCPM)
- NDRG4: (cell type enhanced, 454.8 nCPM)
- SYNDIG1L: (group enriched, 50.3 nCPM)
- TMEM265 (transmembrane protein 265): (group enriched, 7.3 nCPM)
- SEPTIN8: (cell type enhanced, 152.3 nCPM)
- HRH3: (cell type enriched, 44.6 nCPM)
- PRKAG1: (group enriched, 36.5 nCPM)
- PRRT1: (group enriched, 27.4 nCPM)
- NMNAT2: (cell type enhanced, 315.7 nCPM)
- TBCEL: (group enriched, 49.0 nCPM)
- A2M: (cell type enhanced, 681.1 nCPM)
- SRRM4: (cell type enriched, 1051.6 nCPM)
- MSR1: (cell type enhanced, 705.9 nCPM)
- FAM47E: (cell type enhanced, 15.9 nCPM)
- ARHGEF9: (cell type enhanced, 464.0 nCPM)
- MINAR2: (cell type enhanced, 2.6 nCPM)
- CFAP96: (group enriched, 226.8 nCPM)
- EEF1AKMT4: (cell type enhanced, 4.0 nCPM)
- COL6A6: (cell type enhanced, 74.0 nCPM)
- NPIPB3: (cell type enhanced, 3.8 nCPM)
- AFF2: (cell type enhanced, 238.1 nCPM)
- HPCAL4: (cell type enhanced, 41.1 nCPM)
- ANKRD34C (ankyrin repeat domain 34C): (cell type enhanced, 2.8 nCPM)
- ZCWPW2: (cell type enhanced, 47.8 nCPM)
- B4GAT1: (cell type enhanced, 121.7 nCPM)
- TAB1: (cell type enhanced, 125.5 nCPM)
- TBC1D26: (group enriched, 8.1 nCPM)
- CLVS2: (cell type enhanced, 180.5 nCPM)
- NCDN: (cell type enhanced, 88.5 nCPM)
- HCRTR2: (cell type enriched, 34.7 nCPM)
- TDRD7: (cell type enhanced, 214.4 nCPM)
- GUCA1B: (cell type enriched, 1039.2 nCPM)
- KIF1B: (cell type enhanced, 1477.1 nCPM)
- GHRH: (cell type enriched, 11.3 nCPM)
- IGSF23: (cell type enhanced, 25.0 nCPM)
- CNTN6: (cell type enhanced, 185.8 nCPM)
- DNAH2: (group enriched, 256.5 nCPM)
- TRIM71: (cell type enhanced, 33.2 nCPM)
- CALN1: (cell type enhanced, 897.4 nCPM)
- HSPB2: (cell type enhanced, 4.7 nCPM)
- AACS: (cell type enhanced, 170.0 nCPM)
- SPHKAP: (group enriched, 425.1 nCPM)
- KIFC3: (cell type enhanced, 1050.4 nCPM)
- THNSL1: (cell type enhanced, 9.7 nCPM)
- LRTM2: (cell type enriched, 17.0 nCPM)
- RASSF8: (cell type enhanced, 1322.2 nCPM)
- DGKI: (cell type enhanced, 1067.8 nCPM)
- OTUD1: (cell type enhanced, 6.4 nCPM)
- RASGEF1A: (cell type enhanced, 30.6 nCPM)
- VPS37C: (cell type enhanced, 164.3 nCPM)
- MARK4: (cell type enhanced, 370.6 nCPM)
- SLC4A7 (solute carrier family 4 member 7): (cell type enhanced, 995.3 nCPM)
- FIBCD1: (cell type enhanced, 30.4 nCPM)
- HTR1B (5-hydroxytryptamine receptor 1B): (cell type enhanced, 3.9 nCPM)
- SAMD11: (cell type enhanced, 152.9 nCPM)
- METTL21C (methyltransferase 21C, AARS1 lysine): (cell type enhanced, 7.7 nCPM)
- SYBU: (cell type enhanced, 254.7 nCPM)
- CACNA2D3: (cell type enhanced, 1245.3 nCPM)
- S100G: (cell type enhanced, 3.9 nCPM)
- RGS4 (regulator of G protein signaling 4): (group enriched, 44.8 nCPM)
- GLP2R: (cell type enriched, 59.0 nCPM)
- NKAIN2: (cell type enhanced, 2467.6 nCPM)
- DRP2: (group enriched, 32.4 nCPM)
- ALG9: (cell type enhanced, 36.1 nCPM)
- SPATC1L: (cell type enhanced, 12.2 nCPM)
- GABRG3: (cell type enhanced, 683.3 nCPM)
- DDB1: (cell type enhanced, 385.8 nCPM)
- KIAA0408: (cell type enhanced, 45.1 nCPM)
- TCEAL5: (cell type enhanced, 28.4 nCPM)
- SESTD1: (cell type enhanced, 803.4 nCPM)
- VWA7: (group enriched, 1.5 nCPM)
- SIX6 (SIX homeobox 6): (group enriched, 47.6 nCPM)
- LBH: (cell type enhanced, 544.4 nCPM)
- IGFL3: (cell type enhanced, 2.1 nCPM)
- DSCAM: (group enriched, 3109.5 nCPM)
- DLGAP1: (cell type enhanced, 3102.6 nCPM)
- EPHA10: (group enriched, 126.3 nCPM)
- ANKRD33B (ankyrin repeat domain 33B): (cell type enhanced, 1165.5 nCPM)
- MGAT5B: (cell type enhanced, 38.2 nCPM)
- BDNF: (cell type enhanced, 63.7 nCPM)
- SYT2: (cell type enhanced, 100.4 nCPM)
- TMEM271: (group enriched, 15.8 nCPM)
- CSMD2 (CUB and Sushi multiple domains 2): (group enriched, 353.9 nCPM)
- NPY5R: (cell type enhanced, 7.8 nCPM)
- MOAP1: (cell type enriched, 74.0 nCPM)
- TAFA5: (cell type enhanced, 168.2 nCPM)
- GAD1: (group enriched, 421.3 nCPM)
- GPR26: (cell type enhanced, 7.8 nCPM)
- AUTS2: (cell type enhanced, 3439.8 nCPM)
- CREG2: (group enriched, 91.3 nCPM)
- DIRAS2: (cell type enriched, 126.1 nCPM)
- CDK5R1: (cell type enhanced, 42.9 nCPM)
- IGSF21: (group enriched, 333.1 nCPM)
- DIP2A: (cell type enhanced, 396.2 nCPM)
- CACNG8: (cell type enhanced, 86.1 nCPM)
- ONECUT1: (group enriched, 1041.8 nCPM)
- NLGN4X: (cell type enhanced, 259.3 nCPM)
- MAGEE1: (cell type enhanced, 24.1 nCPM)
- OPN1LW: (cell type enriched, 1012.3 nCPM)
- SLC12A5 (solute carrier family 12 member 5): (cell type enriched, 198.7 nCPM)
- CLMB: (cell type enhanced, 300.2 nCPM)
- POU3F2: (cell type enhanced, 18.9 nCPM)
- GLB1L3: (cell type enhanced, 33.5 nCPM)
- GPR63: (cell type enhanced, 47.2 nCPM)
- ENSG00000131152: (cell type enhanced, 16.6 nCPM)
- ARR3: (cell type enriched, 2322.7 nCPM)
- GABRB2: (group enriched, 714.2 nCPM)
- ABHD12B: (cell type enhanced, 53.1 nCPM)
- ROBO1: (cell type enhanced, 2256.4 nCPM)
- FGF23 (fibroblast growth factor 23): (group enriched, 2.1 nCPM)
- SPDYE11: (group enriched, 3.9 nCPM)
- ARHGEF33: (cell type enhanced, 28.6 nCPM)
- MRLN: (group enriched, 69.9 nCPM)
- BMERB1: (cell type enhanced, 129.8 nCPM)
- ZFP41: (group enriched, 5.7 nCPM)
- ENSG00000285920: (group enriched, 2.9 nCPM)
- LMAN1L: (cell type enhanced, 2.1 nCPM)
- ZP2: (group enriched, 8.0 nCPM)
- ATP13A2: (cell type enhanced, 96.6 nCPM)
- SRGAP3: (cell type enhanced, 897.2 nCPM)
- TMEM59L: (cell type enhanced, 246.9 nCPM)
- TEN1: (group enriched, 4.7 nCPM)
- LRRC14B (leucine rich repeat containing 14B): (group enriched, 11.6 nCPM)
- GPRASP2: (group enriched, 42.2 nCPM)
- PTPN5: (cell type enriched, 163.6 nCPM)
- IBTK: (group enriched, 126.0 nCPM)
- LY6E (lymphocyte antigen 6 family member E): (cell type enhanced, 45.8 nCPM)
- GALNT16: (cell type enhanced, 52.6 nCPM)
- ADCY8 (adenylate cyclase 8): (cell type enhanced, 449.8 nCPM)
- CLEC2L: (group enriched, 146.8 nCPM)
- SPICE1: (group enriched, 28.8 nCPM)
- GCK: (cell type enhanced, 16.8 nCPM)
- ADCY5: (cell type enhanced, 248.8 nCPM)
- PGBD5: (cell type enhanced, 172.2 nCPM)
- PRKACA: (cell type enhanced, 42.7 nCPM)
- CACFD1: (group enriched, 6.9 nCPM)
- DCAF15: (cell type enhanced, 14.2 nCPM)
- FAM153A: (cell type enhanced, 91.1 nCPM)
- STK35: (cell type enhanced, 370.6 nCPM)
- ANO4: (cell type enhanced, 289.2 nCPM)
- GDF10: (group enriched, 22.1 nCPM)
- CHRNA4: (cell type enhanced, 110.2 nCPM)
- MTCL1: (cell type enhanced, 397.9 nCPM)
- SAMD14: (cell type enhanced, 60.9 nCPM)
- CAMK2A: (cell type enhanced, 227.9 nCPM)
- OR2M2: (cell type enriched, 3.9 nCPM)
- SHISA6: (cell type enhanced, 182.0 nCPM)
- OTUD7A: (group enriched, 383.8 nCPM)
- NRXN3: (group enriched, 8389.3 nCPM)
- RAB37: (cell type enhanced, 154.6 nCPM)
- SKOR2: (group enriched, 6.4 nCPM)
- RNF31: (group enriched, 13.8 nCPM)
- CFP (complement factor properdin): (cell type enhanced, 2.3 nCPM)
- TOPORS: (group enriched, 23.4 nCPM)
- OOSP1: (cell type enhanced, 1.2 nCPM)
- ZNF578: (cell type enhanced, 26.9 nCPM)
- HTR7: (group enriched, 25.0 nCPM)
- PNMA6A: (cell type enhanced, 34.6 nCPM)
- DCAF11: (cell type enhanced, 12.4 nCPM)
- XNDC1N: (group enriched, 22.1 nCPM)
- OR4D9: (cell type enriched, 3.9 nCPM)
- LHX9: (group enriched, 60.7 nCPM)
- TMEM151A: (cell type enhanced, 23.1 nCPM)
- KIAA0825: (cell type enhanced, 612.8 nCPM)
- GPRASP3: (group enriched, 33.9 nCPM)
- ACHE: (cell type enhanced, 59.6 nCPM)
- IFNA5: (cell type enhanced, 2.0 nCPM)
- SH3BGR: (group enriched, 11.9 nCPM)
- EGFL8: (group enriched, 5.6 nCPM)
- MPPED1: (group enriched, 40.4 nCPM)
- HSF1: (cell type enhanced, 23.1 nCPM)
- NTSR1: (cell type enhanced, 17.7 nCPM)
- SLC6A1: (group enriched, 325.0 nCPM)
- RNF157: (cell type enhanced, 306.5 nCPM)
- KIFC2: (cell type enhanced, 68.7 nCPM)
- SEZ6L (seizure related 6 homolog like): (cell type enhanced, 324.8 nCPM)
- ASXL3: (cell type enhanced, 195.5 nCPM)
- TNFSF12: (cell type enhanced, 12.2 nCPM)
- NSG2: (group enriched, 264.7 nCPM)
- PPT2: (group enriched, 6.7 nCPM)
- PLA2G5: (cell type enhanced, 296.0 nCPM)
- CORO2B: (cell type enhanced, 222.2 nCPM)
- PCDHGA2: (cell type enhanced, 1.2 nCPM)
- DNAJC6 (DnaJ heat shock protein family (Hsp40) member C6): (cell type enhanced, 320.7 nCPM)
- DCC: (group enriched, 1141.3 nCPM)
- VPS52: (cell type enhanced, 15.9 nCPM)
- KCNK12: (cell type enhanced, 42.8 nCPM)
- NEUROD1: (group enriched, 24.4 nCPM)
- ELOVL4: (group enriched, 354.2 nCPM)
- SEMA6B: (cell type enhanced, 57.6 nCPM)
- NPIPA1: (cell type enhanced, 44.5 nCPM)
- LYNX1: (cell type enhanced, 27.0 nCPM)
- NUTM2D: (group enriched, 3.9 nCPM)
- SRCIN1: (cell type enhanced, 99.8 nCPM)
- FMN1: (cell type enhanced, 1531.9 nCPM)
- CHRNA3: (cell type enhanced, 159.4 nCPM)
- DCST1: (group enriched, 49.7 nCPM)
- ICA1L: (cell type enhanced, 268.8 nCPM)
- TRIM2: (cell type enhanced, 321.3 nCPM)
- MAPT: (group enriched, 320.3 nCPM)
- RGS11: (cell type enhanced, 81.1 nCPM)
- BIVM: (group enriched, 95.9 nCPM)
- BBS12 (Bardet-Biedl syndrome 12): (cell type enhanced, 41.4 nCPM)
- OR2AG1: (cell type enhanced, 4.1 nCPM)
- MC4R: (cell type enriched, 11.6 nCPM)
- ENSG00000266202: (cell type enhanced, 30.9 nCPM)
- AIRE: (cell type enriched, 7.2 nCPM)
- PPP4R4: (group enriched, 128.9 nCPM)
- GPR179 (G protein-coupled receptor 179): (cell type enriched, 3.8 nCPM)
- CFC1B: (cell type enhanced, 1.3 nCPM)
- ZNF534: (cell type enhanced, 12.3 nCPM)
- TOMM6: (group enriched, 35.6 nCPM)
- SRXN1: (cell type enhanced, 7.2 nCPM)
- DLK2: (group enriched, 22.0 nCPM)
- RIPPLY2: (cell type enhanced, 17.0 nCPM)
- C1QTNF7: (cell type enhanced, 151.3 nCPM)
- SYN3: (cell type enhanced, 1286.3 nCPM)
- PTPRU: (cell type enhanced, 80.0 nCPM)
- KCNS2: (group enriched, 4.1 nCPM)
- ZFTRAF1 (zinc finger TRAF-type and ring finger containing 1): (group enriched, 65.8 nCPM)
- ASCL4: (cell type enhanced, 3.9 nCPM)
- CRTAC1: (cell type enhanced, 160.1 nCPM)
- PHACTR3: (cell type enhanced, 285.8 nCPM)
- PLEKHM1: (cell type enhanced, 19.8 nCPM)
- PNMA2: (cell type enhanced, 129.8 nCPM)
- NAT16: (cell type enriched, 238.4 nCPM)
- EXOSC3: (cell type enhanced, 32.5 nCPM)
- HCN3: (cell type enhanced, 12.2 nCPM)
- MEMO1: (group enriched, 176.5 nCPM)
- SNX14: (group enriched, 155.7 nCPM)
- GNAT1 (G protein subunit alpha transducin 1): (cell type enriched, 1217.2 nCPM)
- WBP1: (group enriched, 15.7 nCPM)
- DIRAS3: (cell type enhanced, 118.1 nCPM)
- DNAH17: (cell type enhanced, 312.1 nCPM)
- KCTD17: (cell type enhanced, 48.5 nCPM)
- EML6: (cell type enhanced, 283.8 nCPM)
- ENTREP3: (group enriched, 16.7 nCPM)
- AKAP9: (cell type enhanced, 1923.1 nCPM)
- TRIM9 (tripartite motif containing 9): (cell type enhanced, 594.2 nCPM)
- NIM1K (NIM1 serine/threonine protein kinase): (cell type enhanced, 149.0 nCPM)
- FSD1L: (cell type enhanced, 848.7 nCPM)
- TMEM240: (cell type enhanced, 29.4 nCPM)
- ASPHD2: (cell type enhanced, 29.1 nCPM)
- OLFM1: (cell type enhanced, 159.6 nCPM)
- SLC24A4: (group enriched, 631.4 nCPM)
- INMT: (cell type enhanced, 8.0 nCPM)
- HMGCLL1: (cell type enhanced, 128.3 nCPM)
- KCTD11: (cell type enhanced, 1.2 nCPM)
- RHBDL1: (cell type enhanced, 47.0 nCPM)
- TLCD4: (cell type enhanced, 40.1 nCPM)
- CFC1: (cell type enhanced, 30.8 nCPM)
- MAGEC3: (cell type enhanced, 13.1 nCPM)
- ATL1: (cell type enhanced, 171.2 nCPM)
- LRRC49: (cell type enhanced, 248.6 nCPM)
- MTMR9: (group enriched, 53.5 nCPM)
- UBE2Q2: (cell type enhanced, 356.1 nCPM)
- HSPA12A: (cell type enhanced, 312.9 nCPM)
- BRSK2: (cell type enhanced, 67.9 nCPM)
- POLR3G: (cell type enhanced, 60.0 nCPM)
- SP9: (cell type enhanced, 6.4 nCPM)
- ZNF280B: (group enriched, 25.2 nCPM)
- KASH5: (group enriched, 57.1 nCPM)
- MSI1: (cell type enhanced, 186.1 nCPM)
- ZBTB18: (cell type enhanced, 155.7 nCPM)
- ADD2: (cell type enhanced, 420.7 nCPM)
- ZNF385B: (group enriched, 2654.9 nCPM)
- CELSR3: (cell type enhanced, 18.0 nCPM)
- PHLPP2: (cell type enhanced, 346.7 nCPM)
- GPR19: (cell type enhanced, 20.9 nCPM)
- RAB11FIP5: (cell type enhanced, 57.9 nCPM)
- GNAL: (cell type enhanced, 469.0 nCPM)
- ZFHX2: (cell type enhanced, 195.6 nCPM)
- NAP1L3: (cell type enhanced, 84.0 nCPM)
- IGSF9 (immunoglobulin superfamily member 9): (cell type enhanced, 121.0 nCPM)
- QRICH1: (group enriched, 62.6 nCPM)
- VSTM5: (group enriched, 23.4 nCPM)
- KCNIP4: (group enriched, 9555.2 nCPM)
- CPLX1: (cell type enhanced, 150.6 nCPM)
- B4GALT6: (cell type enhanced, 560.2 nCPM)
- FGF11: (cell type enhanced, 3.5 nCPM)
- RNF112: (cell type enhanced, 32.5 nCPM)
- PTGES3L: (cell type enhanced, 6.0 nCPM)
- POU6F2: (cell type enhanced, 382.7 nCPM)
- NELL2: (cell type enhanced, 758.7 nCPM)
- ZIC4: (group enriched, 43.8 nCPM)
- RAB43: (group enriched, 10.5 nCPM)
- CSMD1: (group enriched, 4301.0 nCPM)
- EDIL3: (group enriched, 1093.5 nCPM)
- PPFIA4 (PPFI scaffold protein A4): (group enriched, 91.2 nCPM)
- CACNA1G: (cell type enriched, 187.8 nCPM)
- ZC3H11C: (cell type enhanced, 6.2 nCPM)
- DYRK1B (dual specificity tyrosine phosphorylation regulated kinase 1B): (cell type enhanced, 10.2 nCPM)
- VAT1L: (cell type enhanced, 1662.8 nCPM)
- SNTG2: (group enriched, 1238.1 nCPM)
- CELF6: (group enriched, 3.0 nCPM)
- FAM43B: (cell type enhanced, 13.1 nCPM)
- BRSK1: (cell type enhanced, 45.7 nCPM)
- APBA1: (cell type enhanced, 280.8 nCPM)
- GPS2: (cell type enhanced, 40.4 nCPM)
- DOK6: (cell type enriched, 1939.3 nCPM)
- EIF4E3: (cell type enhanced, 15.2 nCPM)
- PHYHIP: (cell type enhanced, 88.7 nCPM)
- GRIN1: (cell type enriched, 259.5 nCPM)
- MAK: (cell type enhanced, 1372.3 nCPM)
- PRRT4: (group enriched, 31.4 nCPM)
- TNFRSF6B: (group enriched, 10.7 nCPM)
- LRRTM2 (leucine rich repeat transmembrane neuronal 2): (group enriched, 33.7 nCPM)
- SOX11: (cell type enhanced, 18.5 nCPM)
- GRIK1: (group enriched, 2905.6 nCPM)
- CDH4: (cell type enhanced, 196.5 nCPM)
- MN1: (cell type enhanced, 133.4 nCPM)
- PCSK2: (group enriched, 320.5 nCPM)
- ALG1: (cell type enhanced, 93.2 nCPM)
- CLEC3A: (cell type enhanced, 5.6 nCPM)
- GPR12: (cell type enhanced, 23.8 nCPM)
- LAMP5: (cell type enhanced, 72.8 nCPM)
- ZAN: (group enriched, 11.6 nCPM)
- ENSG00000261130: (cell type enhanced, 3.0 nCPM)
- OTOF: (cell type enriched, 46.9 nCPM)
- BRINP1: (cell type enhanced, 326.3 nCPM)
- TCAF1: (cell type enhanced, 77.9 nCPM)
- PDE8B: (cell type enhanced, 248.3 nCPM)
- BHLHA9: (cell type enhanced, 1.5 nCPM)
- UCKL1: (cell type enhanced, 121.8 nCPM)
- RGL2: (cell type enhanced, 23.3 nCPM)
- TLX2: (group enriched, 7.8 nCPM)
- SERINC4: (cell type enhanced, 12.5 nCPM)
- ZNF546: (cell type enhanced, 20.6 nCPM)
- SEZ6L2: (cell type enhanced, 175.8 nCPM)
- CRLS1: (cell type enhanced, 44.2 nCPM)
- CA10 (carbonic anhydrase 10 (inactive)): (cell type enhanced, 3104.1 nCPM)
- HCRT: (cell type enhanced, 21.2 nCPM)
- ACOT4: (cell type enhanced, 1.8 nCPM)
- OR2L2: (cell type enhanced, 7.7 nCPM)
- CNTNAP2: (cell type enhanced, 4144.2 nCPM)
- ZNF511-PRAP1: (cell type enhanced, 30.9 nCPM)
- MRM1: (cell type enhanced, 6.0 nCPM)
- MMP17: (cell type enhanced, 51.1 nCPM)
- PMF1: (group enriched, 14.3 nCPM)
- FAM107A: (cell type enhanced, 204.9 nCPM)
- SCAMP5: (cell type enhanced, 513.4 nCPM)
- NALF1: (cell type enhanced, 3413.0 nCPM)
- TNPO1: (cell type enhanced, 587.2 nCPM)
- KIF21B (kinesin family member 21B): (cell type enhanced, 58.0 nCPM)
- SAG: (cell type enriched, 1864.4 nCPM)
- EIF4E1B: (group enriched, 47.6 nCPM)
- ZDHHC2: (cell type enhanced, 336.9 nCPM)
- DTX1: (cell type enriched, 338.6 nCPM)
- NDST4: (group enriched, 54.8 nCPM)
- NPIPA5 (nuclear pore complex interacting protein family member A5): (cell type enhanced, 1.2 nCPM)
- NCAM1: (cell type enhanced, 699.3 nCPM)
- IPO4: (cell type enhanced, 1.7 nCPM)
- PCDHA6: (cell type enhanced, 36.1 nCPM)
- UNC5D: (cell type enhanced, 1091.6 nCPM)
- PSMA6: (group enriched, 57.1 nCPM)
- OR6A2: (cell type enhanced, 6.2 nCPM)
- TSPOAP1: (cell type enhanced, 152.3 nCPM)
- PARS2: (cell type enhanced, 16.0 nCPM)
- TRO: (cell type enhanced, 33.2 nCPM)
- WDR31: (cell type enhanced, 118.7 nCPM)
- C1QTNF4: (group enriched, 47.0 nCPM)
- RRP1B: (group enriched, 306.3 nCPM)
- CHD1L: (cell type enhanced, 50.7 nCPM)
- ZMAT4: (cell type enhanced, 525.5 nCPM)
- PAK3: (cell type enhanced, 583.3 nCPM)
- CLEC4G: (cell type enriched, 10.4 nCPM)
- ZIC5 (Zic family zinc finger 5): (group enriched, 19.0 nCPM)
- COL2A1: (cell type enhanced, 41.6 nCPM)
- HECW1: (group enriched, 835.4 nCPM)
- BICDL1: (cell type enhanced, 544.4 nCPM)
- TBC1D9B (TBC1 domain family member 9B): (cell type enhanced, 43.5 nCPM)
- ZNF157: (cell type enhanced, 9.8 nCPM)
- TMCC2: (cell type enhanced, 66.1 nCPM)
- WDFY1: (group enriched, 43.6 nCPM)
- B3GALT2: (cell type enhanced, 34.1 nCPM)
- MAN1C1: (cell type enhanced, 356.1 nCPM)
- ZNF253: (cell type enhanced, 113.0 nCPM)
- SLC25A51: (group enriched, 29.3 nCPM)
- STX1B: (cell type enhanced, 71.0 nCPM)
- PIGW: (cell type enhanced, 4.3 nCPM)
- NECAB2: (cell type enhanced, 40.8 nCPM)
- SIX3: (group enriched, 115.8 nCPM)
- DUSP26: (cell type enhanced, 52.8 nCPM)
- FRMD5: (cell type enhanced, 1920.8 nCPM)
- TICAM2: (group enriched, 10.7 nCPM)
- RASGRF2: (cell type enhanced, 633.5 nCPM)
- OVCH1: (cell type enhanced, 35.1 nCPM)
- CORT: (cell type enhanced, 15.7 nCPM)
- STXBP5L: (cell type enhanced, 2144.9 nCPM)
- CXXC4: (cell type enhanced, 70.7 nCPM)
- PTPRN: (cell type enhanced, 111.8 nCPM)
- GABRA4 (gamma-aminobutyric acid type A receptor subunit alpha4): (group enriched, 152.5 nCPM)
- NAP1L5: (cell type enhanced, 72.2 nCPM)
- ZNF559: (group enriched, 45.8 nCPM)
- ARHGAP44: (cell type enhanced, 1129.9 nCPM)
- SEPTIN5: (cell type enhanced, 42.0 nCPM)
- SLC2A6: (cell type enhanced, 24.7 nCPM)
- CACNA1B: (cell type enhanced, 641.2 nCPM)
- LRFN2: (cell type enriched, 865.3 nCPM)
- TRIM39: (group enriched, 5.6 nCPM)
- TARBP1: (cell type enhanced, 248.7 nCPM)
- SHANK3: (group enriched, 69.9 nCPM)
- PLEKHB1: (cell type enhanced, 505.1 nCPM)
- LRRC36: (cell type enhanced, 85.0 nCPM)
- HTR3A: (cell type enhanced, 2.6 nCPM)
- MROH8: (cell type enhanced, 96.6 nCPM)
- ABCG4: (cell type enriched, 41.3 nCPM)
- URGCP-MRPS24: (cell type enhanced, 3.9 nCPM)
- OR51I2: (cell type enhanced, 3.9 nCPM)
- SNCB: (group enriched, 71.7 nCPM)
- KCNJ9: (cell type enhanced, 21.9 nCPM)
- PRDM13: (group enriched, 2.8 nCPM)
- TMEM215: (group enriched, 477.0 nCPM)
- SV2A: (cell type enhanced, 134.1 nCPM)
- UPP2: (cell type enhanced, 185.1 nCPM)
- OPRK1: (cell type enhanced, 17.2 nCPM)
- HTR3B: (cell type enhanced, 3.2 nCPM)
- ANKRD55 (ankyrin repeat domain 55): (cell type enhanced, 83.5 nCPM)
- CCDC175: (cell type enhanced, 90.4 nCPM)
- CELF4: (group enriched, 865.3 nCPM)
- ANO3: (cell type enhanced, 405.4 nCPM)
- ANKK1 (ankyrin repeat and kinase domain containing 1): (cell type enhanced, 34.1 nCPM)
- ENSG00000273291: (cell type enhanced, 15.5 nCPM)
- TMEM130: (group enriched, 142.8 nCPM)
- CNTNAP1: (cell type enhanced, 65.7 nCPM)
- GABRR1: (cell type enriched, 188.9 nCPM)
- DEPDC5: (group enriched, 39.3 nCPM)
- NRN1L: (cell type enhanced, 2.3 nCPM)
- ZBTB22: (group enriched, 3.8 nCPM)
- FRMPD1: (group enriched, 542.4 nCPM)
- ZNF501: (cell type enhanced, 3.6 nCPM)
- TAFA3: (cell type enhanced, 105.6 nCPM)
- TBC1D24: (cell type enhanced, 38.6 nCPM)
- MRAP: (cell type enhanced, 34.1 nCPM)
- PCDH8: (cell type enhanced, 28.7 nCPM)
- FOXO6: (cell type enhanced, 5.8 nCPM)
- CABP5: (cell type enriched, 654.5 nCPM)
- CHKB (choline kinase beta): (cell type enhanced, 39.8 nCPM)
- RING1: (cell type enhanced, 33.1 nCPM)
- RASD2: (cell type enhanced, 29.2 nCPM)
- MCHR2 (melanin concentrating hormone receptor 2): (cell type enriched, 19.7 nCPM)
- BARHL1: (group enriched, 7.0 nCPM)
- SAMD15: (group enriched, 55.9 nCPM)
- GPR61: (cell type enhanced, 13.9 nCPM)
- SIPA1L3: (cell type enhanced, 1038.7 nCPM)
- PEX14 (peroxisomal biogenesis factor 14): (cell type enhanced, 423.7 nCPM)
- RDH8: (group enriched, 164.2 nCPM)
- TENM4 (teneurin transmembrane protein 4): (cell type enhanced, 788.0 nCPM)
- ADGRB2: (cell type enhanced, 47.6 nCPM)
